# Caliciviridae Infections

Organism: Homo sapiens
Source: Rat Genome Database disease ontology annotations
Evidence codes: EXP inferred from experiment

Virus diseases caused by CALICIVIRIDAE. They include HEPATITIS E; VESICULAR EXANTHEMA OF SWINE; acute respiratory infections in felines, rabbit hemorrhagic disease, and some cases of gastroenteritis in humans.

Genes annotated directly (1):
- FUT2 (fucosyltransferase 2 (H blood group)): EXP from CTD PMID:12692541

Identifier: DOID:9006923
Synonyms: Caliciviridae Infection; Caliciviridae infectious disease; Calicivirus Infection
Parent terms: is a RNA Virus Infections
